Organism: Danio rerio
Source: FishEnrichr library Anatomy GeneRIF
Set type: genes linked to the term through PubMed papers that mention both

Genes (21):
- pomca (proopiomelanocortin a)
- gsx1 (GS homeobox 1)
- cyp19a1a (cytochrome P450 family 19 subfamily A member 1a)
- notch3 (notch receptor 3)
- gdf6a (growth differentiation factor 6a)
- notch1a (notch receptor 1a)
- notch1b (notch receptor 1b)
- klf6a (KLF transcription factor 6a)
- pcdh19 (protocadherin 19)
- anos1a (anosmin 1a)
- nr2e1 (nuclear receptor subfamily 2, group E, member 1)
- klf7a (KLF transcription factor 7a)
- fgf3 (fibroblast growth factor 3)
- cyp19a1b (cytochrome P450 family 19 subfamily A member 1b)
- pcdh17 (protocadherin 17)
- ascl1a (achaete-scute family bHLH transcription factor 1a)
- anos1b (anosmin 1b)
- kiss1 (KiSS-1 metastasis suppressor)
- kiss2 (kisspeptin 2)
- nr2e3 (nuclear receptor subfamily 2, group E, member 3)
- cdh6 (cadherin 6)

Set: hypothalamus
